Organism: Homo sapiens
Source: Enrichr library Jensen COMPARTMENTS
Set type: proteins located in a subcellular compartment
Resource: http://compartments.jensenlab.org/

Genes (9):
ATM, CACNA1E, CD79A, CFAP97, CUL3, DNM2, EEF1A1, MGAT4C, NECTIN1

Gene list: Attachment organelle
